# perinucleolar chromocenter

Organism: Homo sapiens
Source: Gene Ontology annotations
Aspect: cellular component
Evidence codes: IDA direct assay; IEA electronic annotation

A chromocenter adjacent to the nucleolus.

Genes annotated directly (2):
- PIWIL2 (piwi like RNA-mediated gene silencing 2): located in, IEA
- TINF2 (TERF1 interacting nuclear factor 2): located in, IDA PMID:15741234

Identifier: GO:0010370
Parent terms: is a chromocenter
